Structure: H2L.pp
Species: Caenorhabditis elegans
Database: WormBase anatomy annotations
Description: post-embryonic cell of pedigree H2L.pp
Identifier: WBbt:0007154
Parent terms: is a post-embryonic cell

Genes expressed here (1):
- lon-3 (Cuticle collagen lon-3): WBPaper00005272
